Organism: Homo sapiens
Source: GeneSigDB
Tissue: Testicular
Study organism: Human
Platform: OPERON_HUMANv2
Source paper: PMID 17711579, Table1b1

Genes (11):
CHEK2, IRAG2, BIRC7, IL15, CEBPA, NEO1, LATS2, ABCC4, SLC7A6, HIPK2, TNFAIP8

Signature: Testicular_Duale07_11genes
Table 1: List of p53 responsive genes (n = 37). 26 genes were up-regulated and 11 genes were down-regulated in the TGCT cells following cisplatin exposure; B) 11 p53 target genes that are down-regulated in TGCT cells and up-regulated in HCT116 cells
